Transcription factor: SKI (SKI proto-oncogene)
Species: Homo sapiens
Database: ChEA3 tissue library, osteoblast
Content: genes co-expressed with the factor in samples of this tissue

Co-expressed genes (300):
FYRD1, HGSNAT, BICRAL, HSPG2, POGZ, EIF4G3, ARHGEF10, GLIS2, R3HDM2, MSANTD2, RARA, PTPRA, CIC, PTPN21, MARF1, NFIX, RBM33, C6orf89, AHCYL1, ATF7, PHLDB1, GPATCH8, CAMKK2, PABPC4, FBXL7,
RHBDD1, ABCA2, IQSEC1, MBD6, MUM1, ANO8, NUMBL, SIK3, SP1, LAMB2, TCF7L2, TMEM43, CDC42BPB, TIMP2, OS9, WASF2, SLC27A3, NSD3, RBMS1, MARVELD1, ZMIZ1, DCAF5, PLEC, GLG1, ZNF577,
ULK1, FHIP1B, INTS3, NFE2L1, PRMT2, CXXC5, KIRREL1, VPS26B, MSL1, CAMTA2, N4BP1, CEP126, ZNF783, COL1A1, PTPRM, SLC9B2, NFE2L2, GTF2I, XPOT, ZFP62, FAM20B, ALDH1L2, PIGG, LRRC8D, BACE1,
SAXO4, KLF4, PRDM2, ACAP3, SFSWAP, ARHGAP23, TMEM248, SOWAHC, SLC35E2B, WIPF2, AC138969.4, WASF1, TMEM260, GSE1, CRTC3, ZBED3, MBTPS1, AC093838.4, FHIP2B, LRP11, CACNA1C, ZNF862, SUSD6, SYVN1, TAF1,
GPCPD1, RP11-795F19.5, ZNF135, WASL, SOS1, PRX, MIA3, PJVK, CACNB1, DMTF1, ATP8B2, KLF3, TNRC6A, TTC17, MASP2, TBC1D20, ZNF248, ZNF302, CRYGS, VPS36, PIGT, FBN1, CSAD, SGCB, LMBRD1,
ATRN, RBM5, CRIPAK, TSC22D2, PHF2, ZMYND11, ZNF607, TJP1, KIAA0232, CLIP1, PPIL2, SLC23A2, PSAT1, NFATC1, TNS2, WWC3, SH3YL1, ZNF10, COPZ2, SIPA1L1, TNRC18, USP25, FBXO11, GLI3, GPX8,
LTBP3, IKZF4, ARMCX2, FBXO42, ANKRD13B, TEAD1, APBB3, YAP1, MRC2, PNMA1, CREBBP, HTRA1, NBPF11, LRP1, RALGAPB, PLXNA2, RNF103, DAG1, NPIPB5, ZNF251, ZDHHC1, KLF2, AGAP5, RP4-800G7.2, TMEM175,
RHOB, NCSTN, FAM120A, ZNF575, FAM8A1, PABIR1, CFAP44, ADAMTS13, CLSTN1, SIDT2, WIPF1, ZNF25, KIF7, LRRC56, ADCY6, DCAF8, TSSK4, MMAA, RANBP9, ZXDC, USP40, ZKSCAN1, KLHDC1, CRAMP1, LAMP1,
ABCB6, MAP2K5, CCPG1, PCDHGB7, LHFPL6, ADAMTS10, FKBP9, RP11-295K3.1, NPR2, TREX2, ZNF337, IGF1R, CROT, EP300, ZNF404, TTLL3, HDAC4, AUTS2, PIWIL4, DLGAP4, PDGFRB, TMEM8B, WNK1, ZNF334, TAS2R5,
RP11-793H13.10, FAM193A, MDFIC, RP11-30L15.4, JDP2, ZNF362, NAPEPLD, ZFTA, CNOT12, KIF28P, DIXDC1, ITGBL1, ZNF182, SLC9A8, SLC5A9, PIP4K2B, FOXC1, GPR173, COLQ, MATCAP1, CCNL2, SLC23A3, KLF13, PGAP3, LDLRAD2,
HERPUD2, CLCC1, ABCC1, SLC30A1, ARHGAP21, CCDC191, SNX21, CTSO, CNTD1, TESK1, NBPF12, ZBTB22, BMPR2, ERBB2, CDC42BPA, NLRX1, KAZN, RNPC3, ZNF592, RP11-96C23.11, MEGF9, INO80, SMARCA2, AGAP9, EHD2,
TGOLN2, ZBTB4, TM9SF4, KDM1B, UBE2G2, FCHSD2, GTF2IRD1, HEATR5A, DGKD, CRMP1, MBD1, MEF2D, RP11-49C9.2, COL11A2, LMF1, CLCN3, ZCCHC24, RCBTB2, SSPN, STX16, LATS2, ATP6AP2, RBFOX2, CICP14, TCEA1
